quercetin 2,3-dioxygenase activity
Pseudomonas aeruginosa PAO1, Gene Ontology annotations

Catalysis of the reaction: H+ + O2 + quercetin = 2-(3,4-dihydroxybenzoyloxy)-4,6-dihydroxybenzoate + CO.

Identifier: GO:0008127
Parent terms: is a oxidoreductase activity, acting on single donors with incorporation of molecular oxygen, incorporation of two atoms of oxygen
Aspect: molecular function
Evidence codes: IEA electronic annotation

Genes annotated directly: enables, IEA (4):
- PA1205 (quercetin 2,3-dioxygenase)
- PA1210 (quercetin 2,3-dioxygenase)
- PA2418 (quercetin 2,3-dioxygenase)
- PA3240 (quercetin 2,3-dioxygenase)
